TNF-alpha signaling pathway (TNFA pathway)
Therapeutic Target Database, clinical trial target

Class: Viral DNA polymerase

Drugs by highest clinical status
Phase 1: ADVAX (modulator)
